Phenotype: abnormal glucose homeostasis
Species: Mus musculus
Database: Mouse Genome Informatics, Mammalian Phenotype annotations of single-gene genotypes
Description: anomaly in the processes involved in the maintenance of an internal equilibrium of glucose in the fluids and tissues
Identifier: MP:0002078
Parent terms: is a abnormal homeostasis
Child terms with annotated genes: abnormal circulating glucose level (1182); abnormal circulating insulin level (475); abnormal urine glucose level (38); abnormal circulating glucagon level (38); increased insulin sensitivity (189); abnormal insulin secretion (149); abnormal glucagon secretion (18); abnormal insulin clearance (1); abnormal glucose tolerance (766); insulin resistance (179); abnormal glycogen homeostasis (133); abnormal renal glucose reabsorption (4); abnormal cerebrospinal fluid glucose level (1)
Further genes annotated only to more specific terms: 1602

Genes whose perturbation gives this phenotype (200):
- Ero1b: Ero1b<Gt(P077G11)Wrst>/Ero1b<+> PMID:20308425; Ero1b<Gt(P077G11)Wrst>/Ero1b<Gt(P077G11)Wrst> PMID:20308425
- Ncor1 (nuclear receptor co-repressor 1): Ncor1<tm1Laz>/Ncor1<tm1Laz> PMID:19037247
- Slc37a4: Slc37a4<tm1Jyc>/Slc37a4<tm1Jyc> PMID:12925567
- Pparg: Pparg<tm1Rev>/Pparg<+> PMID:10675354; Pparg<tm1Auw>/Pparg<tm1Auw> PMID:14603033; Pparg<tm2Avp>/Pparg<tm2Avp> PMID:15919792; 1 more
- Tcf7l2: Tcf7l2<tm1a(EUCOMM)Wtsi>/Tcf7l2<+> PMID:23028378
- Crtc2: Crtc2<tm1.1Khk>/Crtc2<tm1.1Khk> PMID:19583954
- Ncoa3: Ncoa3<tm1.1Bwo>/Ncoa3<tm1.1Bwo> PMID:20534466
- Ghrl: Ghrl<tm1Mko>/Ghrl<tm1Mko> PMID:17130496
- C3: C3<tm1Hrc>/C3<tm1Hrc> PMID:10593909
- Gipr: Gipr<tm1Yse>/Gipr<tm1Yse> PMID:10611300
- Cidea: Cidea<tm1Pli>/Cidea<tm1Pli> PMID:12910269
- Epm2aip1: Epm2aip1<Gt(BA0314)Wtsi>/Epm2aip1<Gt(BA0314)Wtsi> PMID:24142699
- Nr1h2 (nuclear receptor subfamily 1, group H, member 2): Nr1h2<tm1.1Nph>/Nr1h2<tm1.1Nph> PMID:19996385
- Cav1: Cav1<tm1Mls>/Cav1<tm1Mls> PMID:22326219
- Fabp1: Fabp1<tm1Bin>/Fabp1<tm1Bin> PMID:12670956; Fabp1<tm1Ddsn>/Fabp1<tm1Ddsn> PMID:14534295
- Kcnj11: Kcnj11<tm1Sse>/Kcnj11<tm1Sse> PMID:11319559
- Bscl2: Bscl2<tm1.1Lchan>/Bscl2<tm1.1Lchan> PMID:22269949
- Camkk2: Camkk2<tm1.1Arm>/Camkk2<tm1.1Arm> PMID:18460329
- Nr2c2: Nr2c2<tm1Amj>/Nr2c2<tm1Amj> PMID:20864514
- Bcat2 (branched chain aminotransferase 2, mitochondrial): Bcat2<tm1.2Clyn>/Bcat2<tm1.2Clyn> PMID:17767905
- Pde3b: Pde3b<tm1Yhc>/Pde3b<tm1Yhc> PMID:17143332
- Insr: Insr<tm1Dac>/Insr<tm1Dac> PMID:12219087
- Clock: Clock<m1Jt>/Clock<m1Jt> PMID:15523558
- Acot13: Acot13<tm1Deco>/Acot13<tm1Deco> PMID:22345407
- Rapgef3: Rapgef3<tm1.1Chen>/Rapgef3<tm1.1Chen> PMID:23263987
- Cisd2: Cisd2<tm1Tfts>/Cisd2<tm1Tfts> PMID:19451219; Cisd2<tm1a(EUCOMM)Wtsi>/Cisd2<tm1a(EUCOMM)Wtsi>
- C5ar2: C5ar2<tm1Gdy>/C5ar2<tm1Gdy> PMID:17641279
- Chrm3: Chrm3<tm1Jwe>/Chrm3<tm1Jwe> PMID:11242080
- Slc8a1: Slc8a1<tm1Herc>/Slc8a1<+> PMID:21659499
- Tlr5: Tlr5<tm1Flv>/Tlr5<tm1Flv> PMID:20203013
- Sirt1: Sirt1<tm2.1Mcby>/Sirt1<tm2.1Mcby> PMID:22006156
- Cyp19a1: Cyp19a1<tm1Esi>/Cyp19a1<tm1Esi> PMID:11070087
- Ppp1r3c: Ppp1r3c<tm1Ars>/Ppp1r3c<+> PMID:12727934; Ppp1r3c<tm1Adpr>/Ppp1r3c<tm1Adpr>
- Apoe: Apoe<tm3(APOE*4)Mae>/Apoe<tm3(APOE*4)Mae> PMID:18725890
- Gsk3b: Gsk3b<tm1Jrw>/Gsk3b<+> PMID:18288891
- Samd4: Samd4<m1Btlr>/Samd4<m1Btlr> PMID:24799716
- Gckr: Gckr<tm1Bms>/Gckr<tm1Bms> PMID:10588736
- Gprc6a: Gprc6a<tm1Ldq>/Gprc6a<tm1Ldq> PMID:19050760
- Pptc7: Pptc7<em1Pagd>/Pptc7<em1Pagd> PMID:31324765; Pptc7<em2Pagd>/Pptc7<em2Pagd> PMID:31324765
- Crtc3: Crtc3<tm1Mmy>/Crtc3<tm1Mmy> PMID:21164481
- Gt(ROSA)26Sor (gene trap ROSA 26, Philippe Soriano): Gt(ROSA)26Sor<tm1(H1/tetO-RNAi:Pdpk1)Mrl>/Gt(ROSA)26Sor<+> PMID:21493594
- Nucb2: Nucb2<tm1.2Vdix>/Nucb2<tm1.2Vdix> PMID:30067966
- Agpat2: Agpat2<tm1Garg>/Agpat2<tm1Garg> PMID:19187773
- Mark2 (MAP/microtubule affinity regulating kinase 2): Mark2<tm1Hpw>/Mark2<tm1Hpw> PMID:17372192
- Ak1: Ak1<tm1Bew>/Ak1<tm1Bew> PMID:11101510
- Plscr3: Plscr3<tm1Sims>/Plscr3<tm1Sims> PMID:15328404
- Brs3: Brs3<tm1Hoh>/Brs3<tm1Hoh> PMID:9367152
- Slc2a1 (solute carrier family 2 (facilitated glucose transporter), member 1): Slc2a1<Rgsc200>/Slc2a1<+> PMID:31399478
- Ank2 (ankyrin 2, brain): Ank2<tm3.1Bnt>/Ank2<tm3.1Bnt> PMID:26168218
- Mlxipl: Mlxipl<tm1Kuy>/Mlxipl<tm1Kuy> PMID:15118080
- Lin28a: Lin28a<tm1.1Gqda>/Lin28a<tm1.1Gqda> PMID:23666760
- Mldhr: Mldhr<em1Zhgn>/Mldhr<em1Zhgn> PMID:33406399
- Npy1r: Npy1r<tm1Tped>/Npy1r<tm1Tped> PMID:11287097
- Vipr1: Vipr1<tm1Msod>/Vipr1<tm1Msod> PMID:21697765
- Lpin1: Lpin1<fld>/Lpin1<fld> PMID:17130489
- Adra1b: Adra1b<tm1Cta>/Adra1b<tm1Cta> PMID:14581480
- Acacb: Acacb<tm1.1Dejs>/Acacb<tm1.1Dejs> PMID:20074529
- Cdkal1: Cdkal1<Gt(6062)Tgen>/Cdkal1<Gt(6062)Tgen> PMID:23173044
- Socs7: Socs7<tm1Pbro>/Socs7<tm1Pbro> PMID:16127460
- Alkbh7 (alkB homolog 7): Alkbh7<tm1.1Klng>/Alkbh7<tm1.1Klng> PMID:32795389
- Ins2: Ins2<tm1Jja>/Ins2<tm1Jja> PMID:12925730; Ins2<Akita>/? PMID:17911348
- Tlr2: Tlr2<tm1Aki>/Tlr2<tm1Aki> PMID:17707128; Tlr2<tm1Aki>/Tlr2<tm1Aki> PMID:19841034; Tlr2<tm1Kir>/Tlr2<tm1Kir> PMID:20407745
- Sik3: Sik3<tm1Htake>/Sik3<tm1Htake> PMID:22662228
- Tlr4 (toll-like receptor 4): Tlr4<Lps-d>/Tlr4<Lps-d> PMID:17519423
- Plaat3: Plaat3<tm1.1Hsul>/Plaat3<tm1.1Hsul> PMID:19136964
- Fam3b (FAM3 metabolism regulating signaling molecule B): Fam3b<tm1Bkht>/Fam3b<tm1Bkht> PMID:20566664
- Kcna3: Kcna3<tm1Gvd>/Kcna3<tm1Gvd> PMID:14981264
- Treh (trehalase (brush-border membrane glycoprotein)): Treh<tm1Tkam>/Treh<tm1Tkam>
- Sim1: Sim1<tm1Fan>/Sim1<+> PMID:11448938
- Adipor2: Adipor2<tm1Tka>/Adipor2<tm1Tka> PMID:17268472; Adipor2<tm2Dgen>/Adipor2<tm2Dgen> PMID:17068142
- Mbd5 (methyl-CpG binding domain protein 5): Mbd5<tm1.2Gxu>/Mbd5<tm1.2Gxu> PMID:23077600
- Cacna1a: Cacna1a<tg-rol>/Cacna1a<tg-rol> PMID:1486501; Cacna1a<tg-rol>/Cacna1a<+> PMID:1486501
- Igf1: Igf1<tm1.1Dlr>/Igf1<tm1.1Dlr> PMID:10537147
- Scd1: Scd1<tm1Ntam>/Scd1<tm1Ntam> PMID:18054317
- Pla2g1b: Pla2g1b<tm1Dyh>/Pla2g1b<tm1Dyh> PMID:12376327
- Gbe1 (1,4-alpha-glucan branching enzyme 1): Gbe1<tm1.1Hoa>/Gbe1<tm1.1Hoa> PMID:21856731; Gbe1<tm2.1Hoa>/Gbe1<tm2.1Hoa> PMID:26385640
- Fmo5: Fmo5<tm1Eshe>/Fmo5<tm1Eshe> PMID:26049045
- Gnas: Gnas<tm4Lsw>/Gnas<+> PMID:15883378; Gnas<tm1Lsw>/Gnas<+> PMID:11274197
- Cbl: Cbl<tm1Ddlb>/Cbl<tm1Ddlb> PMID:15520865
- Lnpep: Lnpep<tm1Ske>/Lnpep<tm1Ske> PMID:11884418
- Gpr26: Gpr26<tm1Yugs>/Gpr26<tm1Yugs> PMID:22815809
- Itprid2: Itprid2<tm1Sawa>/Itprid2<tm1Sawa> PMID:19156225
- Fgf21: Fgf21<tm1Emf>/Fgf21<tm1Emf> PMID:19819944
- Gck: Gck<tm1Efr>/Gck<+> PMID:7665557; Gck<tm2Mgn>/Gck<+> PMID:17353190; Gck<tm3Mgn>/Gck<+> PMID:17353190; 1 more
- Thra: Thra<tm1.1Fcas>/Thra<tm1.1Fcas> PMID:21914860
- Mgll: Mgll<tm1.1Rzim>/Mgll<tm1.1Rzim> PMID:21454566
- Igfbp3: Igfbp3<tm1Lex>/Igfbp3<tm1Lex> PMID:20926583
- Ces1g: Ces1g<tm1Reli>/Ces1g<tm1Reli> PMID:22806626
- Mc4r: Mc4r<tm1Dhu>/Mc4r<tm1Dhu> PMID:9019399
- Hrh3: Hrh3<tm1.1Jhwa>/Hrh3<tm1.1Jhwa> PMID:21239440
- Helz2 (helicase with zinc finger 2, transcriptional coactivator): Helz2<tm1Tesa>/Helz2<tm1Tesa> PMID:25004093
- Ccl2: Ccl2<tm1Rol>/Ccl2<tm1Rol> PMID:17473219
- Foxa2: Foxa2<tm1Dnl>/Foxa2<+> PMID:15616563
- Sorbs1: Sorbs1<tm1Krc>/Sorbs1<tm1Krc> PMID:17351624
- Lep: Lep<ob>/Lep<ob> PMID:15201286; Lep<ob>/Lep<ob> PMID:6393185
- Socs2: Socs2<tm1Wehi>/Socs2<tm1Wehi> PMID:22562833
- Slc5a1: Slc5a1<Gt(OST315271)Lex>/Slc5a1<Gt(OST315271)Lex> PMID:23149623
- Ppp1r3g: Ppp1r3g<tm1Nju>/Ppp1r3g<tm1Nju> PMID:27815211
- Letm1: Letm1<Gt(DD0926)Wtsi>/Letm1<+> PMID:23716663; Letm1<Gt(CC0204)Wtsi>/Letm1<+> PMID:23716663
- Adipoq: Adipoq<tm1Ish>/Adipoq<tm1Ish> PMID:23684624
- Or4m1: Or4m1<em1Tshu>/Or4m1<em1Tshu> PMID:31230984
- Pdk4: Pdk4<tm1Rhar>/Pdk4<tm1Rhar> PMID:16606348
- Oma1: Oma1<tm1Otin>/Oma1<tm1Otin> PMID:22433842
- Il10: Il10<tm1Cgn>/Il10<tm1Cgn> PMID:16709607
- Ldlr: Ldlr<tm1Her>/Ldlr<tm1Her> PMID:12847522
- Slc2a2 (solute carrier family 2 (facilitated glucose transporter), member 2): Slc2a2<tm1Thor>/Slc2a2<tm1Thor> PMID:9354799
- Adra2a: Adra2a<tm1Bkk>/Adra2a<tm1Bkk> PMID:17992256
- Dbh: Dbh<tm1Rpa>/Dbh<tm1Rpa> PMID:12959968
- Klb: Klb<tm1.2Sakl>/Klb<tm1.2Sakl> PMID:22958921
- Prkaa2: Prkaa2<tm1.1Vio>/Prkaa2<tm1.1Vio> PMID:12511592
- Rbm4: Rbm4<tm1Wtarn>/Rbm4<tm1Wtarn> PMID:23129807
- St3gal5: St3gal5<tm1Rlp>/St3gal5<tm1Rlp> PMID:12629211
- Sertad2: Sertad2<Gt(OST98734)Lex>/Sertad2<Gt(OST98734)Lex> PMID:23291629
- Arhgef11: Arhgef11<tm1.1Mak>/Arhgef11<tm1.1Mak> PMID:26512886
- mt-Tl1 (tRNA leucine 1, mitochondrial): mt-Tl1<m1Jiha> PMID:35998911
- Slc2a4: Slc2a4<tm1Mch>/Slc2a4<+> PMID:9312184; Slc2a4<tm1Mch>/Slc2a4<tm1Mch> PMID:11394912
- Scg5: Scg5<tm1Led>/Scg5<tm1Led> PMID:12021197
- Txnip (thioredoxin interacting protein): Txnip<tm1Jjy>/Txnip<tm1Jjy> PMID:16254043; Txnip<tm1.1Road>/Txnip<tm1.1Road> PMID:18322014
- Oca2: Oca2<p-30PUb>/Oca2<p-x> PMID:15051828
- Agtr2: Agtr2<tm1Tin>/Y PMID:15793237
- Manf: Manf<tm1a(KOMP)Wtsi>/Manf<tm1a(KOMP)Wtsi> PMID:24726366
- Tbc1d4: Tbc1d4<tm1.2Arte>/Tbc1d4<tm1.2Arte> PMID:23078342
- Prkab2: Prkab2<tm1.1Grst>/Prkab2<tm1.1Grst> PMID:20855892
- Pask: Pask<tm1Weng>/Pask<tm1Weng> PMID:17878307
- Cpe: Cpe<tm1Yplo>/Cpe<tm1Yplo> PMID:15358678
- Kdm8: Kdm8<tm1a(EUCOMM)Wtsi>/Kdm8<+>
- Ghrhr: Ghrhr<lit>/Ghrhr<lit> PMID:15388648
- Mtfmt: Mtfmt<em1Heb>/Mtfmt<+> PMID:36983072
- Foxo1: Foxo1<tm2.1Dac>/Foxo1<tm2.1Dac> PMID:22055502
- Mlycd: Mlycd<tm1Jish>/Mlycd<tm1Jish> PMID:17030679
- Mirc36: Mirc36<tm1.1Jcav>/Mirc36<+> PMID:25124681
- Oxct1: Oxct1<tm1a(KOMP)Wtsi>/Oxct1<tm1a(KOMP)Wtsi> PMID:21209089
- Nmu: Nmu<tm1Mko>/Nmu<tm1Mko> PMID:15448684
- Tsc22d3: Tsc22d3<tm1.2Hum>/Y PMID:22556341
- Ern1: Ern1<tm1Dron>/Ern1<+> PMID:18286202
- Crhr2: Crhr2<tm1Klee>/Crhr2<tm1Klee> PMID:12746321
- Tnf: Tnf<tm1Gkl>/Tnf<tm1Gkl> PMID:9287059; Tnf<tm2Gkl>/Tnf<+> PMID:23977107
- Ceacam2: Ceacam2<tm1Snaj>/Ceacam2<tm1Snaj> PMID:20381490
- Fabp4: Fabp4<tm1Brsp>/Fabp4<tm1Brsp> PMID:8910278
- Lyplal1: Lyplal1<em1Espel>/Lyplal1<em1Espel> PMID:36748836
- Prkag3: Prkag3<tm1Sson>/Prkag3<tm1Sson> PMID:15247217
- Adipor1: Adipor1<tm1Tka>/Adipor1<tm1Tka> PMID:17268472
- Slc13a5: Slc13a5<tm1.2Helf>/Slc13a5<tm1.2Helf> PMID:21803289
- Ccr2: Ccr2<tm1.1(CCR2)Rodb>/Ccr2<tm1.1(CCR2)Rodb> PMID:23986513
- Il6: Il6<tm1Kopf>/Il6<tm1Kopf> PMID:16581004
- Gyg1: Gyg1<tm1a(KOMP)Wtsi>/Gyg1<tm1a(KOMP)Wtsi> PMID:28683291
- Arfgef3: Arfgef3<tm1Hong>/Arfgef3<tm1Hong> PMID:24711543
- Sec61a1: Sec61a1<m1Gek>/Sec61a1<m1Gek> PMID:19934005
- Or12d17: Or12d17<em1Cya>/Or12d17<em1Cya> PMID:35108512
- Ppara: Ppara<tm1Gonz>/Ppara<tm1Gonz> PMID:10377439; Ppara<tm1Gonz>/Ppara<tm1Gonz> PMID:16054054
- Ndufa1: Ndufa1<tm1.1Nay>/Y PMID:28506826
- Pik3r1 (phosphoinositide-3-kinase regulatory subunit 1): Pik3r1<tm1Dfr>/Pik3r1<tm1Dfr> PMID:11062485; Pik3r1<tm1Khn>/Pik3r1<tm1Khn> PMID:14673165
- Plin1: Plin1<tm1Cdl>/Plin1<tm1Cdl> PMID:11371650
- Crebbp: Crebbp<tm1Few>/Crebbp<tm1Few> PMID:15146178; Crebbp<tm1Few>/Crebbp<+> PMID:15146178
- Cyb5r4: Cyb5r4<tm1Hfb>/Cyb5r4<tm1Hfb> PMID:15247412
- Mstn: Mstn<lean>/Mstn<lean> PMID:19208906
- Lepr: Lepr<tm1Mgmj>/Lepr<tm1Mgmj> PMID:12594516; Lepr<db>/Lepr<db> PMID:12502493; Lepr<tm1Chua>/Lepr<tm1Chua> PMID:15389315; 5 more
- Sik1 (salt inducible kinase 1): Sik1<tm1.2Berd>/Sik1<tm1.2Berd> PMID:26844205
- cab (cardiac abnormality): cab/cab PMID:3856887
- Prkcq: Prkcq<tm1Litt>/Prkcq<tm1Litt> PMID:15372106
- Ccdc3: Ccdc3<tm1Ish>/Ccdc3<tm1Ish> PMID:25605713
- Myd88: Myd88<tm1Aki>/Myd88<tm1Aki> PMID:17707128
- Pfkm: Pfkm<GT(OST56064)Lex>/Pfkm<GT(OST56064)Lex> PMID:17595219; Pfkm<tm1Fbos>/Pfkm<tm1Fbos> PMID:19696889
- Akt2: Akt2<tm1Rsg>/Akt2<tm1Rsg> PMID:12843127
- Kcnh6: Kcnh6<em1Jkya>/Kcnh6<em1Jkya> PMID:30590050; Kcnh6<em2Jkya>/Kcnh6<em2Jkya> PMID:30590050
- Nos2: Nos2<tm1Mrl>/Nos2<tm1Mrl> PMID:10919259; Nos2<tm1Lau>/Nos2<tm1Lau> PMID:12879252
- Kl (klotho): Kl<kl>/Kl<kl> PMID:11095966
- Gys2: Gys2<tm1.1Arte>/Gys2<tm1.1Arte> PMID:23990365
- Arrdc3: Arrdc3<Gt(CSE151)Byg>/Arrdc3<Gt(CSE151)Byg> PMID:21982743
- Bmal1: Bmal1<tm1Bra>/Bmal1<tm1Bra> PMID:15523558; Bmal1<tm1.2Shbi>/Bmal1<tm1.2Shbi> PMID:21966465
- Gatm: Gatm<tm1.1Isb>/Gatm<tm1.1Isb> PMID:23026748
- Cebpb: Cebpb<tm1Vpo>/Cebpb<tm1Vpo> PMID:10747954; Cebpb<tm1Vpo>/Cebpb<tm1Vpo> PMID:9727068
- Cdk4: Cdk4<wnch>/Cdk4<wnch>
- Ica1: Ica1<tm1Mdos>/Ica1<tm1Mdos> PMID:11751995
- Mir375: Mir375<tm1Stf>/Mir375<tm1Stf> PMID:19289822
- Mc2r: Mc2r<tm1Dchi>/Mc2r<tm1Dchi> PMID:17989225
- Ppargc1a: Ppargc1a<tm1Brsp>/Ppargc1a<tm1Brsp> PMID:15454086
- Nos3: Nos3<tm1Unc>/Nos3<tm1Unc> PMID:11457755
- Slc27a1 (solute carrier family 27 (fatty acid transporter), member 1): Slc27a1<tm1Jkk>/Slc27a1<tm1Jkk> PMID:14991074
- Hadh: Hadh<tm1Csta>/Hadh<tm1Csta> PMID:20670938
- F2rl1: F2rl1<tm1Cgh>/F2rl1<tm1Cgh> PMID:17992256
- Abcg2: Abcg2<tm1.1Ssf>/Abcg2<tm1.1Ssf> PMID:23954234
- C2cd5: C2cd5<Gt(IST12020E4)Tigm>/C2cd5<Gt(IST12020E4)Tigm> PMID:29378832
- Fabp3: Fabp3<Gt(XE705)Byg>/Fabp3<Gt(XE705)Byg> PMID:21044951
- Trem2: Trem2<em2Bwef>/Trem2<em2Bwef> PMID:28559417
- G6pc1: G6pc1<tm1Jyc>/G6pc1<tm1Jyc> PMID:8640227
- Ggt1: Ggt1<tm1Zuk>/Ggt1<tm1Zuk> PMID:8755578
- Cebpa: Cebpa<tm1Gjd>/Cebpa<tm1Gjd> PMID:7652557; Cebpa<tm1Kgx>/Cebpa<tm1Kgx> PMID:8798745
- Tnfrsf9: Tnfrsf9<em1Ygch>/Tnfrsf9<em1Ygch> PMID:23974926; Tnfrsf9<em2Ygch>/Tnfrsf9<em2Ygch> PMID:23974926
- Foxa1: Foxa1<tm1Stf>/Foxa1<tm1Stf> PMID:10468578
- Hsd11b1: Hsd11b1<tm1Yko>/Hsd11b1<tm1Yko>
- Slc22a5: Slc22a5<jvs>/Slc22a5<jvs> PMID:1996978
- Irs2: Irs2<tm1Mfw>/Irs2<tm1Mfw> PMID:11014193
- Cd36: Cd36<tm1Mfe>/Cd36<tm1Mfe> PMID:12923231
- Akt1: Akt1<tm2.1Mbb>/Akt1<tm2.1Mbb> PMID:22037765
- Mark4: Mark4<Gt(XG191)Byg>/Mark4<Gt(XG191)Byg> PMID:22992738
- Irs1: Irs1<tm1Tka>/Irs1<tm1Tka> PMID:7969452
- Entpd1: Entpd1<tm1a(EUCOMM)Wtsi>/Entpd1<tm1a(EUCOMM)Wtsi>
- Sirt6: Sirt6<tm2.1Cxd>/Sirt6<tm2.1Cxd> PMID:20847051; Sirt6<tm2.2Cxd>/Sirt6<tm2.2Cxd> PMID:20847051
- Col5a3: Col5a3<tm1Dgr>/Col5a3<tm1Dgr> PMID:21293061
